GO term: glycolipid floppase activity
Species: Mus musculus
Database: Gene Ontology annotations
Description: Catalysis of the movement of a glycolipid from the cytosolic to the exoplasmic leaflet of a membrane, using energy from the hydrolysis of ATP.
Identifier: GO:0034202
Synonyms: glycolipid floppase activity (cytosolic to exoplasmic leaflet)
Parent terms: is a floppase activity
Aspect: molecular function
Evidence codes: IEA electronic annotation

Genes annotated directly (1):
- Rft1 (RFT1 homolog): enables, IEA
